Cul4A-RING E3 ubiquitin ligase complex
Arabidopsis thaliana, Gene Ontology annotations

A ubiquitin ligase complex in which a cullin from the Cul4A subfamily and a RING domain protein form the catalytic core; substrate specificity is conferred by an adaptor protein.

Identifier: GO:0031464
Synonyms: CDL4 complex; CRL4 complex; cullin-RING ligase 4A; DCX complex
Parent terms: is a Cul4-RING E3 ubiquitin ligase complex
Aspect: cellular component
Evidence codes: IBA biological aspect of ancestor

Genes annotated directly (2):
- AT1G19750 (Transducin/WD40 repeat-like superfamily protein): part of, IBA
- ATCSA-1 (Transducin/WD40 repeat-like superfamily protein): part of, IBA
